microRNA set: regulation of oxidative stress-induced neuron death
Species: Homo sapiens
Database: miEAA, miRPathDB GO Biological process mature

microRNAs (7):
- hsa-miR-29b-3p
- hsa-miR-27a-3p
- hsa-miR-181a-5p
- hsa-miR-223-3p
- hsa-miR-34a-5p
- hsa-miR-6826-5p
- hsa-miR-144-3p
